ARID5A (Homo sapiens): relations recorded in MSigDB transcription factor motif sets

ARID5A has its expression controlled by FOXO4; LEF1; MYOD1; SMAD1; TCF3.